Organism: Homo sapiens
Source: miEAA, NPInter precursor

microRNAs (1):
hsa-mir-1301

microRNA set: SYNGR1
